Gene list: Platelet Aggregation (GO:0070527)
Species: Homo sapiens
Database: Enrichr library GO Biological Process 2026
Set type: genes annotated to a Gene Ontology biological process
Resource: http://www.geneontology.org/

Genes (36):
STXBP1, RAP2B, FGG, PIK3CG, STXBP3, ITGB3, MYL12A, SLC6A4, FIBP, ACTN1, FERMT3, PPIA, HSPB1, ILK, TLN1, FGA, FLNA, HBB, VCL, ACTB, ENTPD1, MYH9, P2RY12, CLIC1, GNAS,
METAP1, TYRO3, UBASH3B, GATA1, ACTG1, PDGFRA, PLEK, PIK3CB, FGB, CSRP1, MYL9
